Organism: Homo sapiens
Source: Harmonizome dataset TargetScan Predicted Conserved microRNA Targets
Set type: microRNA
Association: target gene-microRNA associations predicted using conserved miRNA seed sequences
Measurement: association by computational motif search

Genes (519):
PKD2, VSTM2A, MEX3D, POGLUT2, CADM1, ELAVL2, ZC3H7B, PRTG, MROH9, MMP16, VPS33A, DBT, MAPRE1, CYTIP, LARP1B, TMEM100, MBP, TENM3, CBX7, FAM168B, CD1E, PRELID2, RBFOX1, TTYH2, NUFIP2,
PAIP2, TTC13, BARHL1, ZBTB43, SCHIP1, IQCJ-SCHIP1, CAPN12, ZNF287, AUTS2, C17orf75, R3HDM1, HIGD1A, NKTR, PDCD4, PTPRD, ZBTB7C, OPALIN, HIPK3, NIP7, WWC1, COL5A1, SNX13, ARL4A, FBXO25, BRWD3,
DENND6A, ABITRAM, DDX52, ZZZ3, ESRRB, LIN9, ADAM12, ZC3H12A, CPNE3, STX16, ZNF280C, FAM199X, PLPP6, KIF21B, RBBP4, RCBTB1, MED12L, FASLG, CUX1, SPAG9, NUP50, QNG1, TMSB4X, TMSB4XP8, CBLN1,
MSRB3, NR2F2, EBF1, BTG1, MRTFB, FRA10AC1, CLCA2, TRPC1, TMEM215, ATXN1L, CARNMT1, ZNF142, DTNA, ZNF106, STIM2, ENC1, NLGN4Y, MBD6, SCRN1, GALNT16, NCOA1, CACNB2, ATRX, DMC1, SHMT1,
PLPPR4, RICTOR, EFNB2, MKLN1, KLHL28, TMEM8B, CKAP4, GNAI3, ABAT, CREB3L2, ZIC3, VPS25, CREB1, RPRD1A, CLCN2, PHF21A, NTRK3, PLCXD3, FBXO48, NLGN4X, TMCC3, AFG2A, CACNA1C, AFTPH, INSM1,
ICE1, BCOR, FDX1, GPATCH8, ICMT, VANGL2, KLC4, HCFC2, CNRIP1, CXCL6, ATP10D, TRAPPC2, CLMN, MAP7, FGF7, NEBL, GPC2, SPPL3, FAM107B, ABL2, SLC15A1, NLGN3, PLEKHH3, GRIN2B, MVB12B,
AHCYL2, NUP98, FBXO45, NFE2L1, GPM6A, BTG3, SLC16A4, UBE3C, FOXJ2, RHEB, TMEM140, HTR2C, C1orf174, B3GNT2, HNRNPD, SPRYD7, PHF20, FMNL2, ELL, LPCAT2, OTP, ACSL6, BRPF3, DRAP1, TPSG1,
KRIT1, PAXBP1, ARL5B, SERTAD2, LAMP2, COL4A1, KCND2, RFX1, SP1, SOS2, GABPA, RAB6A, ATG4B, NCBP3, CUL2, TDP1, CDCA4, LRP6, MCTS1, ARFGAP3, KLHL24, NAA15, SBF2, KLF3, ZDHHC9,
HSPG2, NRXN1, KRAS, CNTN2, LMO7, TNFAIP3, ADCY1, CPNE8, TOB2, CELF2, RTF1, HMGB3, DLG4, ULK2, HNRNPF, SMARCE1, LDLRAD4, ARHGEF7, PGM3, SASH1, NASP, ZFY, TCP11L2, CHMP1B, KMT5B,
RALGPS2, CILK1, LMAN2, NIPBL, DDX43, UBE2L3, IFT81, BTBD7, ZMYM2, CTH, TMEM132E, ZYG11B, NDRG1, SYPL1, GSK3A, FUBP3, TVP23C, WIPF3, DNAL1, ABI2, C1orf21, GALNT2, TRPM8, MECOM, SPTSSA,
NECAB1, GRIA1, SETBP1, FCHSD2, CHST15, MTMR12, EPHB4, ZNF507, CTDSPL, SRRM2, LRP4, CRKL, ATRNL1, DGCR2, PIEZO2, BRD3, TCEA1, DOK6, MSL2, ATP6V1C1, CPOX, GGT7, DNAJC3, MYO5A, INTS6,
FYTTD1, VPS26B, COL4A2, AMN1, HIF1A, RNF44, MAP1LC3B, CAST, SNX9, MTDH, LSM12, SYF2, ZDHHC21, NABP1, TSLP, TMEM184C, B3GALNT1, ETS1, HAPSTR1, IDH3A, USP9Y, TMEM255A, DDX31, NBEA, SPCS3,
HUWE1, MED13, RBM47, HIVEP2, CDH12, LRRTM2, SLC5A1, KCNK12, SLC23A2, ENPP1, NPR3, TSN, GPC6, OSBPL10, GALNT1, KALRN, AP3M1, TET1, LIN54, SLC6A15, UNC5C, CALML4, CD93, TBC1D15, GPR155,
PMEPA1, YAF2, FAM131B, HIPK2, SUZ12, AGO1, SMC5, PTGR3, ECT2L, PAFAH1B2, FBRSL1, TTC28, KIAA0408, SOX4, ACER3, REM2, N4BP1, PRIMA1, ZNF652, PI15, BCLAF3, ZNF618, LIN52, BHLHE22, MBOAT2,
KLF12, HIP1, ATP2B1, SH2B3, TEAD1, ELL2, SAMD4B, ADCY2, PPM1D, SPARC, SUV39H2, AGFG1, SLC11A1, PRRG1, ZFAND5, NPEPPS, NPY2R, CCDC88A, TSHZ2, PCDHA13, PCDHA12, PCDHA11, PCDHAC2, PCDHAC1, PCDHA9,
PCDHA8, PCDHA5, PCDHA4, PCDHA7, PCDHA1, PCDHA3, PCDHA2, PCDHA10, RHOQ, PCDHA6, CC2D1B, GRHL2, UHMK1, PPM1F, NIPA2, SEC63, EPHA3, CSRNP3, TAT, EYA4, TMEM167A, MIER1, FOXO1, SPTBN1, TMEM168,
TOR1AIP2, COLGALT2, RER1, EMP2, EFNB3, OSBPL3, FOXN3, RNF125, ESRRG, HYCC1, SORT1, RPP14, PLCL1, WDR17, MED13L, RPS6KA3, GARRE1, CXADR, PAPOLG, GOLGA1, ARL4C, RBM27, ATXN7L1, PEG3, NKIRAS2,
TRA2B, POU2F1, KCMF1, ZBTB7A, MACROD2, HNRNPA2B1, LOX, HDAC4, MYSM1, IGF1R, IPO7, MIB1, ACSL4, ZIC1, SERBP1, SYT14, PPARGC1A, GRSF1, RPGRIP1L, AGPS, SLC1A2, CPEB4, TARDBP, AFF1, BMPR2,
PCDH11Y, SP4, PITPNM2, GABRB2, RCOR1, ZFX, CCDC170, ZEB1, DCAF10, AQP4, MYCT1, PAPPA, STXBP4, LINC02898, ATG7, PPP1R9A, PANK1, UBN2, SP3, NFIX, DIXDC1, ARID2, CNOT6L, AK2, GNE,
DUSP19, RBM33, MED22, ACVR1C, MTCL3, MARCHF3, ATXN3, AEBP2, SLAIN2, LRATD1, PHLDA1, VGLL3, TNRC6B, PPP1R3B, XIAP, RC3H1, DCUN1D5, BNC2, BMP3, ADAMTS2, USF3, ARHGAP5, BSN, LMO4, KIF1B,
ATXN7, YPEL2, VAX1, TLCD2, MID1, CALN1, SEC62, SYNPO2, TRIM67, STXBP5L, DENND1B, TENM4, FAXC, TET3, RAB22A, CNTNAP2, ATP1B4, GJC1, NFIB

Gene list: hsa-miR-3653
Link: http://www.targetscan.org/cgi-bin/targetscan/vert_70/targetscan.cgi?mirg=hsa-miR-3653
